Organism: Mus musculus
Source: Enrichr library JASPAR PWM Mouse 2025
Set type: genes with a predicted binding motif of a transcription factor near the promoter
Resource: https://jaspar.elixir.no/

Genes (2499):
Zscan29, Pmm1, Polr3h, Mpv17l, Dsc3, Trappc14, Smarce1, Prmt6, Arl6ip1, Msx1, Bicdl1, Tnrc6a, Zmiz2, Aprt, Aldh3b2, Ube2v1, Tkt, Myom1, Rbks, Ttbk1, Sipa1l2, Ak1, Serpinb6a, Sp5, Hhatl,
Cfap74, Gal3st4, Hyal3, Pthlh, Egfr, Chrna9, Ypel2, Nudt6, Grid1, Htra4, Ncor2, Tcf20, Slco3a1, Cfap210, Trpt1, Lgalsl, Ptpmt1, Manba, Perp, Ssc5d, Glg1, Gnpda1, Hspa5, Smarcc1, Noxa1,
Crhr2, Tjp3, Prelid1, Ints1, Trp53bp1, Akr1b10, Slc51b, Adgra2, Slc22a5, Sbf1, Ada, Prr33, Fahd2a, Suv39h2, Eif4enif1, P2rx1, Ank1, Chchd4, Msantd5, Dpysl4, Rxfp4, Zcchc14, Ccne1, B4galt2, Rb1,
Dock6, ZNF429, Prnp, Or2y1, Pgpep1l, Defa6, Fbll1, Ccdc28b, Zcchc2, Chrd, Spata45, Gata5, Maged2, Brca2, Mtss2, Heca, Tmcc3, Ism1, Rnf217, Ak8, Reps1, Sh2d1b1, Ephb6, Grin3a, Nphp4,
Arl8a, Cyp39a1, Alg5, Krtcap3, SPIN2B, Angel2, Ankrd33, Ndufb9, Pttg1, Clk3, SSX4B, Supt16, Marchf2, Pwp2, Pabpc1l2b, Atp4a, Cables2, Ncoa6, Atp5po, Cbx4, Cimap1d, Hgfac, Tcta, Chst15, Slc27a3,
Slc25a27, Dnmt3b, Rundc3b, Rnf26, Cfap92, Elavl1, Tbc1d16, Cnpy3, Ifna7, Lrrc1, Tm6sf2, Cdk9, Rnf40, Tex261, Tsen54, Pcdh10, Zbtb10, Bola3, CMTM2, KIAA0930, Sycp3, Tor3a, Bbs4, Padi4, Brd7,
Nexn, Csf1, Pcdhb5, Mindy4, Bbln, SUPT20HL2, Pcdhga8, Fat3, Tmem271rt, Ntn1, Fbxo22, Top2a, Cenpf, Lin28b, Lmx1b, Slc15a4, Atp23, Gnai3, Asph, Map1b, Pdlim4, Arhgef3, S1pr3, Srd5a3, Csnk1d,
Khdrbs1, Il13ra1, Itga3, Zgpat, Thumpd1, Aipl1, Abcg1, Cckar, Stc2, Tnrc18, Clvs2, Ankrd60, Fbxl15, Gnb3, Sec24b, Amz1, Mthfd1, Treml4, Htr4, Scube2, Tmem190, Adat3, Efemp1, CYP4F8, Gabbr2,
Selenof, Trabd2b, Tmem201, Dusp15, Cdh15, Jakmip1, Rassf4, Hsd11b2, Pcnx3, Pnkd, Polrmt, Mtr, Dab2ip, Fbxl2, Slc7a5, Ptpra, Ano10, Dnmt3a, Nanos3, Ctsd, Flii, Pggt1b, Pcsk6, Ankrd28, Crtc1,
Gabra5, Pou2af3, Zfp592, Cyren, Ern1, Odad2, Pradc1, Ncapg, Map3k11, Ubl4a, Myo1e, Anxa6, Rims3, Arhgef17, Lipe, KRTAP4-5, Dennd5a, Havcr1, MIURF, Slc33a1, Pfkfb3, Ccdc169, Socs5, Cdc5l, Usp1,
Kcnip1, Dusp12, Capn2, Zfp706, Ly6l, Or4c15, Kif2a, Ruvbl2, Hspb8, Tut7, Lpar1, Naa16, Sh2d4a, Hs2st1, Ncaph, Mapda, Six2, Ift70b, Endod1, Med12, Srrm2, Gps1, Arf5, Ufsp1, Suds3,
Uqcc1, Retreg1, Batf2, Phrf1, Mrgbp, Ubr4, Ubxn2a, Glp1r, Lrp2, Ppp1r3d, Ptprh, Scaf1, Tmem183a, Hrh2, Acsf3, Fam187a, Srpk1, Prdx5, Sack1a, Fgd3, Zbtb38, Or2ag2, Garnl3, Rnf168, Pcsk5,
Kctd12, Diras2, SLFN11, Hlcs, Gls2, Ssr4, Rabepk, Pno1, Cpeb1, Zfp212, Bbs5, Plxna1, Zic1, Ptprm, Pomt2, Nr2c2, Ei24, Terf2ip, Gkn1, ALPP, Arhgap27, Sir2l1, Kcnv1, Lemd1, Polr3e,
Dnaja2, KIAA0040, Pdgfc, Spmip9, Polr1d, Nutf2, Entrep2, Mrps31, Astn2, Zp2, Zfp365, Rtn4, Tmem150c, Spag17, Stard3nl, Znhit1, Mis12, Upk2, Asap3, Tmem54, Zdhhc17, Fam234a, Scx, Rnf144a, Ckm,
Pink1, Agrp, Prpf3, Nipsnap2, Noct, Tbk1, Cyb561, Dhfr, Ier5l, Grn, Klf11, Hpx, Mrpl21, Fbxw8, Tbxas1, Sidt1, Pinlyp, Adam33, Zfp532, Tex44, Gpsm3, Ube2z, Klk1, Paxip1, Dse,
Dglucy, Dcun1d3, Mctp1, Fam168b, Pyy, Fhip1b, Nek10, Commd5, Gja3, Cpne2, Gpn2, Rnf152, CEACAM21, Prr11, Tspyl5, Ccnt2, Rex1bd, Chlsn, Soat2, Cbln4, Slc26a6, Col5a3, Ypel3, Pwwp2b, ZNF519,
Paqr4, Smim29, Th, Uba6, Phf13, Cela2a, Xkr8, Vcpkmt, Lypd6b, Inafm2, Srp14, Apol7a, Rmdn3, Slc16a7, Tmem26, Tmem114, Snapc3, Nedd1, Cacna1h, Cpt1b, Ccs, Slc39a4, Bsn, Rnf2, Magohb,
Togaram1, Ndc80, Rnf130, Plekhg6, Fosl1, Ush1g, Lsm12, Fam167a, Mpig6b, Abhd8, Tnip1, Rassf1, Fyb2, Kctd7, Calml3, Gdf5, Cldn4, Lingo1, KRABD1, Zfp787, Tff2, Slc23a3, Ptpn12, Tars1, Lrig1,
Cplane2, Ankrd13d, Nsmce1, Sin3b, Rps11, Sgcb, Pm20d2, Ablim3, Zc3hc1, Myh10, Inafm1, Mybl1, Mtcl2, Phf1, Yaf2, Lrrk1, Polr2i, Rps6kc1, Sbspon, Slc12a7, Galnt14, Elf3, Epha8, Mrgprx1, Lrrc8d,
Zfand4, Misp3, Ttf2, Tincr, Hip1, Bgn, Sft2d3, Fa2h, Pgap1, Pnma8b, Ltbp3, Terf1, Haao, Ecel1, Pold2, Usp32, Slc25a43, Xpo1, Susd3, Caskin2, C2cd2l, Mms22l, Spint1, Sgpl1, Pias4,
Ccdc40, Islr, Arid3a, Nid2, Usb1, Lrrc27, Col2a1, Rnf111, Plppr4, Stx4a, Alkbh2, Aldh1a3, Pcdha4, Fah, Wipf3, Ighmbp2, Aplnr, Tbc1d10a, Azin2, Kcnq2, Sema4a, Gmcl1, Slc40a1, Angptl4, Fasn,
Ufm1, Fkbp10, Pigo, B3gat3, Cadm2, Zfp687, Kmt2c, Sypl2, Rab27a, Sh3bp4, Tonsl, Smad6, Limch1, LOC102724428, Med13, Ptprf, RNASET2, Rps8, C1qtnf12, Pigv, Kcnmb3, Ttll11, Uaca, Ripor3, Ccne2,
Phactr3, Vangl1, Ifnl2, Zap70, Fam3c, Nmrk1, Zbtb42, Kntc1, Fev, Sox8, Aqp7, Chrm4, Rsph9, Hoxc12, Nnt, Nkx6-3, Sst, Nploc4, Pbld1, Lhx4, Pgam2, Hapstr2, Epx, Blnk, Arrdc2,
Nicol1, Synj2bp, Lmo1, Akap1, Ugt1a7c, C1qtnf1, Slc2a10, Edn2, Creb3l1, Arl2, Usp35, Il12rb1, Cers4, Slc5a6, Susd1, Tsku, Mipep, Mrto4, Mc3r, Mapk11, Zfp879, Osbpl6, Aebp1, SLC60A2, Lgals3,
Nacc2, Armc8, Hoga1, Atp2c2, Spem1, Rrad, Clcn2, Cisd3, Cpm, Ttc7b, Tep1, Cebpg, Rln1, Ccdc93, Eri3, Selenov, Spns2, Chia1, Kcmf1, POC1B-GALNT4, Loxl2, Lama4, Cd55, Fst, Prxl2b,
Adam20, Plp2, Plce1, Sphkap, Ankrd27, Ucn, Cdk6, Tacr1, Mcrs1, Ncald, Nadk2, Lemd2, Btg3, Nup50, Ebpl, Slc13a2, Prickle1, Rnf7, Hmox1, Gins1, Adamts2, Tspan32, Zdhhc1, Rragd, Tirap,
Dhx30, Cwc22, Dcxr, Stk24, FAM25G, Tmtc2, Efna5, Ehd2, Nexmif, Srsf9, Dhx58, Smox, Eif1ax, Slc35d2, Cdh24, Pisd, Rhoh, Nectin4, Cox18, Kazn, Tmem175, Pla2g5, Il11, Slc12a9, Dip2a,
Rnf121, Dclk3, Spsb3, Rpp40, Rpusd4, Prss22, Prune2, Ppp1r3f, Lrrc36, Fem1c, Luc7l3, Gpr3, B3galt4, Rpia, Crtc3, Rbfox2, E2f8, Mib2, ZNF233, Tanc2, Ago4, Rars2, Calm2, Hdgfl3, Lins1,
Hpd, Aqp5, Gart, Slc25a34, Nckap5l, Ephx1, Tpsg1, Tdrd6, ST20-MTHFS, Zfp64, Marchf6, Coro1c, Krt24, Kif20b, Trpm4, Wdr7, Septin1, Dolk, Ephb4, Jpt2, Map4k1, Ccdc9, Klrg2, Hspb1, Ydjc,
Tyrobp, Ddx56, Oas1b, Wdr83os, Sh3tc1, Fcf1, Slc7a14, Gng3, Sstr5, Slc25a28, Cemip2, Ptcra, Hpdl, Borcs6, VN1R5, Slc7a8, St3gal1, Kif26a, Serpinb9, Emc8, Ulk1, Mocos, Rreb1, Abhd12, Trpc3,
Ppy, Sohlh1, Dnajb1, Tcf24, Mageb6-ps, Vasn, Gsg1l, Cgn, Mtfp1, F11r, Coxfa4l2, Dkk3, Grin2c, Tamm41, Gpaa1, Mtfr1l, Nrbp2, Micu2, Psmd4, Ca13, Sec14l2, Dok6, Unc13d, Alad, Pacs1,
Or6b3, Hunk, KRTAP13-3, ZNF213, Rilpl1, Cyb5a, Tmem221, Ttc13, SERPINA3, Hoxd13, Klhl24, Adam15, Kcna3, Rbp4, Lhx5, Chchd10, Mxd3, Lcmt2, Obscn, Gal3st3, Klk6, Sdf2l1, Dido1, Spatc1, Lama5,
Pdzd4, Gzmm, Cer1, Fzd9, Ifit3, Psenen, Rnf126, Sorbs1, Mrps34, KRT6C, Ccdc71l, Vegfc, Ltc4s, Plxnb1, Frrs1l, H2bc4, Ccn5, Zbtb8b, Rras, H2ac19, Acap1, Lbx1, Tbrg1, Gtf2ird1, Sh2b1,
Mrpl41, Tnfsf11, Ctcf, Cnot1, Kctd21, Kif2b, Tmem239, Mknk2, Hrnr, Vps37a, Dnal4, Dmbx1, Pcdh1, Marveld2, Gdpd3, Get4, Spcs3, Myf6, Tead3, Glrx5, Vrk2, Hspb9, Plpp6, Pgrmc1, Grik5,
Memo1, Fbxw7, Acss1, Fam110a, Ect2l, Phospho2, Pdxk, 6430548M08Rik, Tada2b, Krtap5-2, Ltn1, Rnps1, Slc39a3, Tmem117, OR10H2, Trim66, Lsm4, Rmnd5b, Tmsb10, Mpst, Fhl2, Map4k5, Tsr3, Ppp2ca, Ffar3,
Poll, Vps4b, Krtap4-1, Stk4, Maz, Fbxo11, Tmem88, Jcad, Klhl26, Creg2, Pagr1a, Dusp7, Ppp1r3e, Slc66a3, Nckap1, Pdf, Ptprd, Dbn1, Ndufa2, Cnksr1, Sco2, Adrm1, Slc35f3, Egln3, Fig4,
Otop2, St8sia6, Kcnj5, Mfn2, Hes5, Dusp8, Arhgap45, Pex39, Lrrc24, Txnl1, Ear3, Arih2, Zfp277, Vsx1, Lce1m, Fam177a, Cela3a, Psmb5, Nsun5, Alox12, DNAH7, Runx1, Cnksr3, Fbxw20, CYP2J2,
Plvap, Slain1, Pcdhac1, Trappc4, Esyt3, Pde4dip, Ackr5, Stx1b, Plk5, Fam81a, Tsga10, Ptprz1, Slc6a7, Slc25a30, Wipi1, Klhl29, Isl2, Ppp1r14d, Areg, Gldn, Cbll1, Sap30l, Rdh16, Abr, Slain2,
FTL, Rela, Ap3m2, CES3, Fstl3, Rab33b, Micos13, OR7D4, Aopep, Stx3, Cavin1, Bphl, Scrib, Kctd3, Zfp513, Chic2, Ube2e1, 4933427D14Rik, Sh3d19, Sgcg, Shisal2b, Ppp1r12a, KRTAP4-3, Chrm3, UTP14C,
Slc35a1, Sct, Bcl2a1a, Htd2, Septin11, Or5d14, Gata4, Kat6a, Zfta, Kcp, Chrna3, Rasl11b, Eif4a3, Tmem141, Tab3, Fnbp1, Efna4, Mesp1, Vapa, Krt82, Hspa4l, Xkr7, Bend7, Arrdc1, Cep164,
OR8G5, Mdm2, Ewsr1, Dusp13b, Fat4, Cdx1, Tsc22d4, Vstm2a, Apeh, Antkmt, Galk1, Kpnb1, Wnt10b, Adcy4, Ccny, Cdnf, Smc6, Mark2, Shisal1, Nasp, Eif3g, Gpsm1, Eif5, Ptprj, Ggh,
Csrp1, N4bp2, Ces1g, Trim67, Kdelr3, CYP4F2, Frat1, Rab4b, Mapre2, B3gnt6, Ppp2r2b, Iqub, Actr2, Khk, Nrarp, Dand5, Acot1, Rab43, Gprin1, Foxp3, Fbxo33, Mad2l1bp, Teddm1a, Mogat2, Padi1,
Bhlhe40, Cacnb1, Clptm1, Rnf146, Hibch, Sirt7, Ss18l1, Dpysl3, Bambi, Trip11, Map3k9, Tdrd3, Slc35a3, Ppp3ca, Cracr2a, Adamts5, GTF2H2C, Rph3a, Zfp280c, Bicc1, Sidt2, Creld1, Ate1, Tmem276, Fbxo32,
Frem2, Dsn1, Ing3, Pirt, Srms, Cep135, ERVFRD-1, Fam217b, Slc16a2, Or3a1, Dis3l, Rnf139, Ankrd44, Pde4c, Fam163a, Tubgcp4, Tmem174, Mx1, Rasd1, Skic2, Tbx2, Cd300e, Smim1, Serinc2, Chmp2b,
OR2T5, Nrip1, Emsy, Ext2, Utrn, Cdc42ep5, Slc2a6, Pnpla2, Acyp2, Adamts17, Cherp, Zfyve19, Klc3, Slc49a3, Sh3kbp1, Spns1, Rmi1, Ncan, Mapkapk2, Cldn23, Tie1, Cldn9, Tmem210, Gpr179, Lmnb2,
Kcnk16, Adcy6, Serpinh1, Osbpl2, Slc39a14, Neil2, Cnga4, Itgb3, Insrr, Smad5, Ndrg1, Dnah11, Tcfl5, Fkbp2, Foxp4, Col18a1, Smarcd2, Lim2, Phf21b, Avl9, Ccdc149, Chst8, Neo1, Npnt, Lmo4,
Chst2, Neil3, Syndig1l, Itgb5, Dock4, Pianp, Elovl1, Pmpca, Nkpd1, Hnf1b, Slc16a14, Igf2bp3, Tent2, Aplp1, Cmip, Uxt, Myo7b, Prelid3b, Tgfa, Wdr27, Plekhg2, Hmbox1, Slc4a5, Heatr6, Gtsf1l,
Ankrd50, Cnot11, Arsg, Ripk4, Spag9, Psmb9, Slc22a23, Kalrn, Ghrh, Fbf1, Mcrip2, S100b, Pla2g3, Fam184a, Flcn, Rasa3, Unc93a, Des, Zfp28, Abcc5, Nup188, Cpt1a, Lrif1, Cdkn2d, Asns,
Dennd2a, Plekhm3, Tmem132b, Glrx3, Ramp3, Sem1, Ltbp4, Strip1, Slc13a5, Ercc5, Togaram2, Smurf1, Dnajc16, Tomm20, Reep5, OR5P2, Gprin2, Sun2, Mrps5, Stradb, Timm44, Foxl3, Sh3glb2, Grik4, Arhgap10, Arhgap21,
Trf, FAM9B, Tspan15, ZNF845, Minar1, Cnksr2, Ccdc87, Slc16a6, Acadm, Ndufs6, Alyref, Il11ra1, Ap3d1, Smarcb1, Apoa5, Ahcy, Inpp5a, Zfp553, Arel1, Gatm, Ldlr, Nup54, Mfap1a, Zfp647, Mybpc2,
Emilin1, Eef1d, Brip1, Mplkip, Rnase1, Slc6a5, Alpk3, Haspin, Zbtb16, Map4k2, Miga1, N4bp1, ISOC2, Slc27a5, Ccni, Yju2b, Tapbpl, Taf7l, Orc3, Pip4k2a, Ints12, Snai3, Tbc1d4, Jun, Srsf4,
Rsad2, Coprs, Map4k4, INS, CYP3A5, Srrm3, Oxr1, Tpgs1, Sdr9c7, Btbd17, Myl12a, Chd3, Bglap, Slc16a9, Gjd3, Frmd4b, Lsm6, Acp7, Saxo3, Rad54l2, Ncoa5, Cfap97, Adh5, Mapk15, Zfp367,
Ninj1, Il9, Pom121, Srgap2, Csta1, Rgs9bp, Lrrc14b, Crybg3, Med22, Smap2, Tinagl1, Ctrb1, Pik3ap1, Fam3d, Inpp5e, Med16, Vps13d, Epb41l4a, Anxa2, Prrx2, Prss8, Tmem121b, Ndufs8, Icmt, Rims1,
Nudcd2, Sult2a1, Trex2, Emd, Sec22a, Cep89, Abat, Chst7, Gnptg, Aff2, Ost4, Pygo1, Slc25a21, Dffb, Vasp, Lifr, Cgnl1, Faap24, Slc24a4, Kcnip3, Ptp4a1, Ndufaf3, H2bc13, Babam1, Spem3,
Epha6, Sstr2, Erich4, Myrf, Rcor1, Klhl2, Rassf3, Dgcr8, Gucy1b1, Or5b3, Ptgdr, Il20, Pfdn4, Rhbdl1, Aig1, Sez6l, Mical2, Nprl3, Kpna3, Foxe3, Mymx, Doc2b, Cyp2s1, Trim36, Gyg1, Upf3a,
Bloc1s5, Cdc37, Npm2, Wiz, CALML5, Kifc2, Cct7, Ccnyl1, Hsph1, Shisa4, Slc35f2, Atpaf2, Ca9, Hs6st1, Myo18a, Lck, Tle1, Tcf7l1, Selenok, Rgs12, Rock1, Eloc, Dhx33, Rasd2, Vcp,
Diaph1, Bspry, Chd6, Boc, Wsb2, Lzts1, Or6c70, Rars1, Cib4, Mapk4, Slc43a2, Rabgap1l, C1qtnf5, Srfbp1, Brd4, Slc26a11, Ppp3cb, Epb41, Htr2c, Cdk7, Rpp14, Bhlhe22, Lpar5, Xrcc1, OR14C36,
Rasa2, Artn, Ergic3, Birc3, Fxyd1, Ccnj, Zbtb47, Mesp2, Fgf8, Gpr135, Marchf9, CES2, Sppl2a, Cers6, Slc2a5, Soat1, Ptprcap, Ldb2, Trpc4ap, Gstm1, Slc34a2, Rell1, Epor, Meak7, Tiam2,
Bean1, Cars1, Ca3, Pitx1, Krt17, Bltp2, Glmn, Pax8, Mycbp2, Clpsl2, Vgll4, Tdo2, Wee1, Sdad1, Sack1g, Thbs3, Foxh1, Hid1, PPP1R2B, Wwtr1, Ercc6, Tfcp2, Endou, Cngb1, Igfbp4, Kpna7,
Sdk2, CLDN34, Pip4k2c, Usp38, Jkamp, Ndufs7, Nalcn, Cdca8, Mmel1, Acadsb, Kcnn1, Rtl8c, Syde2, Hint2, Mafg, Fam89b, Rffl, Bex2, FAM90A19, Mrpl36, Nxt1, Hecw1, Myh14, Them5, Rbsn,
Rhbdf1, Fbxo41, Abo, Pym1, Reln, Plekho1, Ccdc57, Cyp51, Ap5b1, Bmp1, Map3k3, Iqank1, Lrrk2, Zdbf2, Abcb6, Rnf169, Npr2, Slc1a6, Mdk, Naaa, Marchf4, CCZ1B, Slc23a1, Sgk1, Osbpl5,
Ascc1, Crabp1, Mcm7, Pcyox1, Mlkl, Dpf3, Armh4, Gpihbp1, Hey1, Nprl2, Cenpc1, Gstcd, MUC3B, Zfp316, Smoc1, Ogdh, Klhl20, Siglec1, Tbx1, Lgals12, Nr1i2, Bach2, Itga2, Ceacam19, Ints9,
Itgb4, Prss2, Bax, Satb1, Scamp5, Tbc1d8, Fam120a, Tjp2, Cgref1, Prkd1, Rtp3, Dio3, Spc25, Il23a, Saxo1, Qpctl, Cd200r1, Nkx6-2, Ostf1, Lonp1, Dpp10, Pparg, Tnpo1, Garre1, Slc39a11,
Vwa7, Cryba2, Adap1, Slc16a5, Selenbp1, Aplp2, XNDC1N, Lhfpl7, Arv1, Ppm1n, Psd4, Anapc1, Srd5a2, Chst10, Grm4, Bin2, Ahcyl1, Sptlc2, Map2k5, Anks1b, Insl3, Erc2, Ager, Cmtm7, Cstb,
Maf1, Fbp1, Phf10, Gria4, B4galnt2, Ptgr2, Cox6b2, Trp53i13, Rusf1, Dhx32, Actrt2, Lix1l, Nab1, Zfp263, Dtwd2, Akt1, Catspere1, Fam174b, Rai1, Syt12, Dicer1, Rhbdd3, Derl1, Secisbp2l, Fank1,
MICOS10-NBL1, Ggt6, Hipk1, Hivep1, Dbi, Ehmt1, Cfap410, Islr2, Npm3, Szrd1, Fzr1, Pspn, Tent5c, Mnmip1, Ccdc82, Syne4, Scn1b, Cyba, Ifnar2, Timp2, Pitpnm3, Myl4, Sack1h, Tdg, Nfe2l1,
Htr1f, Kcnh2, CYP4F12, Pcdhb16, Or10g3, Atl2, Cd300c, LY6S, Ccdc50, Snx25, Ip6k3, Wfdc11, Prss12, Grap2, Tsen34, Metrn, P2ry14, Casr, Slc38a1, Hormad2, C1ql3, Prss27, ZNF724, Ikzf5, Ang,
Mcub, Ttc7, Cd93, Zbtb44, Tmem95, Fbxl4, Fam222b, Kng1, Esrra, Gnb1l, Stx2, Lrrc71, Lonrf2, Adig, Sestd1, Dqx1, CSHL1, Ints6, Exosc10, Pheta1, SGO2, Tmem198, Gjb6, Tuba1b, Nppc,
Cdc27, POTEF, Sel1l3, Mapk12, Iqsec1, Anln, Slc25a2, Sos1, Rnf44, Trim5, Ankzf1, Flt1, Gstp1, Rnf215, Dhh, Zdhhc7, Anxa9, Tspan14, Nlrp4e, Nelfe, TRIM22, Rnf180, Ptgfr, Pgf, Rab40c, Cndp2,
Ints11, Tceal6, Panx1, Plekhf2, Numbl, Tatdn1, Akirin1, Zfp661, Hoxd1, Setd6, Sec13, Zfat, Tssc4, Qdpr, Ccdc185, Son, Cenatac, Myoc, Txndc17, Lrig3, Susd2, Clcnka, Wnt4, Ezh2, Phldb1,
Dzip3, Ubtf, Ccl27a, Tstd1, Hsp90aa1, Rflnb, Mvb12b, Cnot10, Ust, Tektip1, Azin1, Zfp428, Cimap1b, Tmt1a, Lmx1a, Tnpo2, Camkk1, Itgav, Ina, Ttc6, Cdc42ep2, Plin4, Foxo6, Chuk, Uggt1,
Slc66a1, Lhfpl6, Slc25a41, Gns, Tial1, Kif18b, Stk32c, Lrrn4, Senp2, Sh2d3c, Gen1, Snx8, Tor1a, Shank3, Zmynd19, Nfyb, Myo7a, Cdc42ep4, Mcur1, Ubr7, Cnot6, Gpat4, Wbp4, Nlrp9b, Smim44,
Gpr180, Tgfbr3, Slc25a15, Gng2, Rnf149, Pdia2, Dhx9, Anapc16, Dag1, Rcan3, Nat14, Etv5, C1ql2, Plaa, Ddo, Ptf1a, Cep104, Nell2, Sowahc, Jrk, Krt78, Nkx1-1, Atp6v0b, Crtac1, Slc6a4,
Prmt1, Lamc3, Tmf1, Rpl10a, Gak, Cd44, Chmp7, Taf4b, Dock10, Tmie, Lfng, Card19, Pafah1b3, Aoc1, Cdr2, Acadl, Retnlb, Muc5ac, Celf5, Pjvk, Mgat4a, Ralb, Ca6, Scand1, Macrod2,
Alx4, Pck1, Efnb3, Golt1a, ZNF251, SERHL2, Prkd2, Htra3, Kcnk3, Gopc, Hmx1, Zfp653, Dock11, Emc1, Flvcr1, Lsr, Rnf185, Ceacam16, Notch1, Cd209b, Arhgef37, Cd164l2, Nkd2, Taf3, Disp1,
Gjc2, Uck2, Kpna2, Mindy1, Atp9b, Cyth1, Asphd1, Map3k7, Plekhm2, Naa38, Pctp, Crhr1, Stim1, Uap1l1, Qng1, Pcnx2, Celsr1, Dscc1, Edc4, Zfand5, Sorcs3, H2ac4, Kiss1, Tbr1, App,
Ryr2, Wasl, Cacna1b, Nags, Vrtn, Ssh2, Nrg2, Tmem200b, Tbc1d5, Dspp, Rpl7a, Zbtb35, Slc49a4, Mpg, Acd, Hccs, Prrt2, Rbms1, Hmgn1, Gtse1, Sec31b, ZNF597, Atox1, Kcnh1, Cip2a,
Vmo1, Zfp746, Hsd3b1, SERPINB1, Ttll10, Rbm41, Acox3, Ppp1r9a, Nkd1, Mtif2, Kcng3, Sync, Ntng2, H2al3, Insyn2a, Tpk1, Gsap, Myo18b, Nsg2, Aldoc, Mex3d, Amdhd2, Tango2, Sirpb1a, Btbd10,
Slpi, KIAA2012, P3h4, Slc35d3, Pdcd2l, Sting1, Plbd2, Ptprs, Entr1, Slc9a2, Zfp593, Gins2, Sbds, Nrtn, Cmya5, Plxnb2, Terb1, St14, Ppdpf, Hvcn1, Dscam, Ubxn1, Nupr1, Prickle4, Ocln,
Trex1, SPINK9, Sycp2, Ttyh3, Foxi2, Ifi30, Mpz, Adss2, TCP10L, Brox, Bud23, Usp3, Ephb1, PRAMEF7, Pitrm1, Prr22, Stk39, Rhcg, Camkmt, Pigw, Fyco1, ZNF274, Smim43, Cdk1, Vegfa,
Vax1, Cdk5rap2, Tc2n, Mpzl1, Kcnk6, Rhod, Chrnb3, DEFB4B, B3galt6, C1ra, Sncg, Slc25a24, Map2k3, Enc1, Serpinb10, Pald1, Serp2, Abcf2, Irx2, Cd52, Herpud2, Pdzd8, Galntl6, Cebpa, Ccdc38,
Gtf3c5, Dock1, Pou5f1, Sdc4, Prr35, Xpo5, Paqr6, Anpep, Agxt, Cadps2, Arvcf, Kndc1, Afg2a, Tspan6, Rbm12b1, ZNF438, Arpc1a, Ccdc182, Rbpms, Fam53c, Mmp16, Slc35e4, Calcr, Ak9, Tnfrsf1b,
Cul7, Slmap, Ahnak2, Zftraf1, Rrm2b, Nim1k, Matn3, Gab2, Sptb, Mrgpre, Usp12, Piezo1, Ctsz, Sh3bp1, Klhl30, Foxe1, Fbxo36, Mki67, Cdc20, Tas1r3, Efr3b, Mospd1, Dgat2, Itm2b, Sgsh,
Creb3l4, Mmp28, Prl, Sephs2, Jpt1, Otog, Tmem50a, Prrt3, Hspa1b, Tusc1, Tcl1, Actr1a, Brd1, Catsper4, Cacna2d4, Nanos1, Ksr2, Tmem138, Krt76, LILRB5, Ano9, Lrrc4b, Parp8, Gbp6, Pdk2,
Jazf1, E2f1, Dpep2, Tcf21, Kdr, Cimip2b, Nudt2, Tmem278, Tab2, H1f7, Plpp4, Surf6, Kcnk4, Wdr81, Rab17, AKR7L, Dagla, Galnt18, Phf11, Erbb3, Magi2, Kars1, Wnt3a, Tmem9b, Agbl1,
Dsg1a, Fn3krp, Irx1, Tmtc1, Mob3c, Bcl7c, Gnl1, Otud7b, Tmem212, Prdx1, Cltb, Top6bl, Abhd17b, Gstz1, Clca2, Mon2, ZNF205, Adora1, Clip3, Nfe2l2, Kdm2a, Acvrl1, Ccr7, Arhgef1, Mrps35,
Tmem185a, Slc22a3, Ipo8, Ccar1, Stau1, Als2cl, Zfp580, Lrrc47, DEFB119, Lhx6, Spryd4, Etfa, Fan1, Kash5, Atp2b4, Cyp4f18, Trpm7, Usp15, Kirrel1, Itga5, Eif3k, Pabpn1l, Sirt3, Fancd2os, Cbln1,
Lamc1, Coasy, Tesc, Lzts3, TUBA3C, Gata2, Kremen1, Ppp5c, Rps21, Elof1, Eif2ak2, Crybb3, Slc17a2, Mavs, Mrtfa, Arl5a, Lrp12, Ly6g6c, Cabp4, Nol6, Zfp319, U2af1, Lactb, Sdf4, Gdpd5,
Anapc11, Etfdh, Kcne5, Topaz1, SIAH1, Prph2, Zbtb12, Tubb4a, Atg16l2, Sharpin, Cpox, Ythdf1, Exosc8, OR4X2, Zfp740, Il7, Ppic, TCL1B, Obi1, Ptpn23, Rhebl1, Plpp2, Ccdc32, BOD1L1, Pdlim5,
Adgrf5, Eif4a1, Tmem132c, Tex26, Als2, Cttn, Btc, Tecr, Sema4d, Lin9, Zfyve28, Setdb1, Tmub1, Xpo6, Amer1, Atg16l1, Hmcn2, Rps6, Hoxd12, Stpg3, Cx3cl1, Atp8b2, Spam1, Plcd1, Zbtb48,
Siah2, Stt3b, Arf3, Prpf18, Eif4e3, Afap1l1, Eva1b, Tcerg1l, Clec14a, Dnajc17, Kdelr2, Zyg11a, Irf1, Jup, Glipr2, Zcchc24, Msantd2, Ccdc92, Polr2h, Ccdc102a, Nras, Tafa4, Pitpnm2, ZNF395, Ccndbp1,
Smpd1, Lhfpl3, Msh3, Slc6a20b, Cux2, Ap3s1, CPHXL, Ccnb1, Jrkl, Ino80, Myl12b, Gpr31, Ppm1h, Rusc2, Pygo2, Cttnbp2, Mbtps2, Myo15b, Dnm1l, Ttc34, Pnldc1, Uba52, Rrp1b, Tiam1, Rcc1l,
Usp25, Dgkd, Siglece, S1pr4, Sfr1, Cfap99, Clip2, Trim14, Klrc1, Adamtsl4, Ldaf1, Rab21, Gramd1b, Zbtb7b, Cd248, KIAA1755, Chek1, Dpcd, Bacc1, Ackr4, Aifm3, Agtrap, Phyhd1, Ran, Hectd1,
PWWP4, CD8B2, Apbb1, Tmem43, Wdr13, Abcb10, Ptk6, SLFN12L, S100a9, Cd82, Pmepa1, Hes7, Cmtm8, Ddr1, Slc35g2, Mmp2, Cxcr4, Etf1, Aldh3b1, Dlgap3, Atp1a4, Babam2, Rfx5, Plekha2, Kcng4,
Skil, St6galnac3, Phf2, Nt5dc2, Col16a1, Tmc8, Kctd11, Hoxc5, Cd209a, Ppt2, Cdc34, Maco1, Adora2a, Ankrd9, Nalf2, Vamp2, Tmed4, Mapk8ip3, Myo15a, Casq2, Dynlt4, Zc3h12a, Arpc5l, Septin10, Ccdc188,
Cdc42, Atg9a, Potefam1, Htr1b, Ap2a2, Arfrp1, Cdc23, Emilin3, Nkain4, Glb1l2, ZNF777, Mycn, Rfng, Atmin, Rph3al, LOC107987479, Serpine3, Lman2l, Rexo2, Diras1, Necap2, Ube2d1, Nccrp1, Pdxdc1, PRR23B,
Carmil3, S1pr2, Clcn3, Cactin, Myo19, Zbtb46, Ankrd34c, Nudt16, Lefty1, Nipal3, Ehf, Eif3j1, Psmb2, Rab40b, Ccm2, Add1, Calml4, Loxl1, Lrfn4, Strn3, Elfn2, Kif12, Taf9, Scrn1, Nup153,
Xpo4, ZNF34, Rabac1, Stau2, Pkmyt1, Clec2d, Trmu, Ntm, Sipa1, Psma7, SLC9C2, Bak1, Nog, Nkx2-3, CCL21, B3gnt5, Mef2a, Scarf2, Diablo, Pik3r1, Atraid, Pbx2, Cebpe, Slurp1, Rcor3,
Rtn4r, Ggnbp2, Dlec1, C1qtnf6, ZNF892, ZNF780A, Alkal1, Sost, Tspan9, Tmem176b, Dmxl2, Hic1, Rgmb, Tm2d2, Daxx, Lrrc45, Spop, Wnt7b, Sik2, Psme2, Atp6v1g1, Cd276, ZNF286A, Prkca, Sytl4,
Mettl26, Ubqln1, Tex2, Magea10, Ddx27, Eme2, MORC2, Lbr, Wwp1, Rbm44, Xaf1, Rtraf, Tigd5, Rab14, Tyw5, Ptpru, Pdzd11, Tdrd1, Hmgb2, F13a1

Set: TFCP2L1
